EXD1 (Homo sapiens): relations recorded in MSigDB transcription factor motif sets

EXD1 has its expression controlled by ITGAL; JUN; NFE2L2; OR5I1; PAX4.